Neotamias siskiyou: curated Gene Ontology annotations
Source: UniProt-GOA
Evidence codes: ISS sequence or structural similarity

mitochondrial inner membrane (cellular component, GO:0005743)
- MT-CYB (Cytochrome b): located in, ISS
